# Tbp (TATA binding protein) (part 2 of 2)

Organism: Drosophila melanogaster
Source: GTRD 18.06
Method: at least one ChIP-seq meta-cluster of the factor in the promoter, -1000 to +100 bp from the transcription start site

Bound genes, continued:
JTBR, jub, jumu, Jupiter, jvl, Kank, Kap-alpha3, Karybeta3, Kat60, kay, Kaz, kcc, Kcmf1, KdelR, Kdm2, Kdm3, Kdm4B, Kdm5, kdn, Keap1, kek1, kek2, kek4, kek5, kel,
ken, kermit, key, Khc-73, kibra, kis, kkv, klar, klg, Klp31E, Klp67A, Klp98A, klu, Kmn1, kmr, kn, kni, knon, knrl, koi, KP78a, KP78b, Kpc1, Kr, Kr-h2,
kra, kri, Krn, KrT95D, krz, ksh, ksr, kst, ktub, Kua, kug, kuk, kune, kuz, l(1)10Bb, l(1)G0004, l(1)G0020, l(1)G0289, l(1)G0320, l(1)G0469, l(1)sc, l(2)34Fd, l(2)dtl, l(2)k01209, l(2)k09022,
l(2)k10201, l(3)04053, l(3)05822, l(3)07882, l(3)76BDm, l(3)L1231, l(3)neo38, La, lab, Lac, lace, Lam, lama, Lamp1, Lamtor2, Lamtor5, LanA, LanB1, LanB2, lap, Lapsyn, Lar, lark, larp, Larp4B,
Lasp, lawc, laza, lbe, lbk, LBR, Ldh, lectin-22C, lectin-28C, Letm1, LeuRS-m, lft, Lgr3, lgs, Lhr, lic, lig, lili, lilli, Lim1, Lime, lin, lin-28, lin-52, link,
Lint-1, Liprin-alpha, Lk6, Lkb1, LManI, LManII, lmd, lmgA, lmgB, lncRNA:CR13130, lncRNA:CR30009, lncRNA:CR30055, lncRNA:CR31044, lncRNA:CR33963, lncRNA:CR34044, lncRNA:CR34335, lncRNA:CR42549, lncRNA:CR42651, lncRNA:CR42862, lncRNA:CR43126, lncRNA:CR43130, lncRNA:CR43270, lncRNA:CR43280, lncRNA:CR43285, lncRNA:CR43314,
lncRNA:CR43431, lncRNA:CR43461, lncRNA:CR43496, lncRNA:CR43626, lncRNA:CR43644, lncRNA:CR43650, lncRNA:CR43651, lncRNA:CR43654, lncRNA:CR43686, lncRNA:CR43704, lncRNA:CR43765, lncRNA:CR43837, lncRNA:CR43870, lncRNA:CR43887, lncRNA:CR43900, lncRNA:CR43907, lncRNA:CR43928, lncRNA:CR43995, lncRNA:CR44056, lncRNA:CR44068, lncRNA:CR44092, lncRNA:CR44103, lncRNA:CR44127, lncRNA:CR44129, lncRNA:CR44206,
lncRNA:CR44209, lncRNA:CR44299, lncRNA:CR44317, lncRNA:CR44392, lncRNA:CR44417, lncRNA:CR44440, lncRNA:CR44462, lncRNA:CR44504, lncRNA:CR44517, lncRNA:CR44539, lncRNA:CR44556, lncRNA:CR44568, lncRNA:CR44589, lncRNA:CR44593, lncRNA:CR44712, lncRNA:CR44727, lncRNA:CR44759, lncRNA:CR44762, lncRNA:CR44763, lncRNA:CR44809, lncRNA:CR44813, lncRNA:CR44814, lncRNA:CR44842, lncRNA:CR44895, lncRNA:CR44966,
lncRNA:CR44978, lncRNA:CR44985, lncRNA:CR44994, lncRNA:CR44997, lncRNA:CR44999, lncRNA:CR45153, lncRNA:CR45168, lncRNA:CR45172, lncRNA:CR45181, lncRNA:CR45183, lncRNA:CR45187, lncRNA:CR45201, lncRNA:CR45217, lncRNA:CR45221, lncRNA:CR45311, lncRNA:CR45358, lncRNA:CR45361, lncRNA:CR45363, lncRNA:CR45425, lncRNA:CR45433, lncRNA:CR45438, lncRNA:CR45472, lncRNA:CR45530, lncRNA:CR45559, lncRNA:CR45593,
lncRNA:CR45595, lncRNA:CR45609, lncRNA:CR45618, lncRNA:CR45624, lncRNA:CR45632, lncRNA:CR45668, lncRNA:CR45670, lncRNA:CR45725, lncRNA:CR45793, lncRNA:CR45899, lncRNA:CR45906, lncRNA:CR45911, lncRNA:CR45916, lncRNA:CR45919, lncRNA:CR45962, lncRNA:CR46006, lncRNA:CR46056, lncRNA:CR46075, lncRNA:CR46085, lncRNA:CR46229, lncRNA:CR46257, lncRNA:CR46258, lncRNA:Hsromega, lncRNA:marge, lncRNA:roX1,
lncRNA:roX2, Lnk, Lnpk, loco, lok, lola, lost, lov, Lpin, lqf, lqfR, Lrch, LRP1, LRR, Lrt, Lsd-2, LSm1, Lsm10, Lsm12a, LSm7, ltl, Ltn1, LTV1, luna, lute,
lwr, mAChR-A, mad2, Madm, Magi, mago, magu, mam, MAN1, Manf, Map205, Map60, MAPk-Ak2, Mapmodulin, mars, mas, mask, Mat1, Mat89Ba, mats, mav, mbc, MBD-R2, mbl, Mbs,
mbt, Mccc1, Mcm10, Mcm2, Mcm3, Mcm6, Mcm7, MCPH1, Mcr, MCTS1, MCU, Mdh1, Mdr49, me31B, Med, MED1, MED10, MED14, MED18, MED19, MED20, MED25, MED26, MED27, MED4,
MED8, MED9, Mef2, mEFG1, mEFTs, Megf8, mei-38, mei-P26, mei-S332, mei-W68, Meics, melt, Meltrin, Membrin, Men, Men-b, MEP-1, Mes2, MESK2, MESR3, MESR4, Mettl3, mew, mfas, Mfe2,
mfrn, MFS10, MFS14, MFS16, MFS17, Mgat1, Mgat2, mgl, Mgstl, Mgtor, Mhcl, Mi-2, mib1, mib2, Mic26-27, Mical, mid, Miga, milt, mim, Mip, mip120, mip40, miple2, Mipp1,
mir-1, mir-124, mir-13a, mir-14, mir-286, mir-2c, mir-3, mir-308, mir-309, mir-315, mir-3643, mir-3645, mir-4, mir-4912, mir-4918, mir-4949, mir-4957, mir-4962, mir-4968, mir-4974, mir-4977, mir-4981, mir-4985, mir-5, mir-6-1,
mir-6-2, mir-8, mir-9374, mir-9384, mir-954, mir-958, mir-967, mir-995, mir-iab-4, mira, Miro, mirr, MKP-4, Mkp3, Mkrn1, Mlc-c, mld, mldr, Mms19, mms4, mmy, mnb, mnd, Mnn1, Mnt,
Mob2, Mob4, Mocs2A, Mocs2B, mod, mod(mdg4), Moe, moi, Mondo, mor, morgue, Mpc1, Mpcp2, Mpp6, Mppe, MrgBP, mri, Mrm2, MRP, Mrp4, Mrp5, mRpL1, mRpL11, mRpL13, mRpL15,
mRpL16, mRpL17, mRpL2, mRpL21, mRpL22, mRpL32, mRpL34, mRpL4, mRpL43, mRpL47, mRpL48, mRpL53, mRpS14, mRpS16, mRpS17, mRpS18B, mRpS21, mRpS22, mRpS23, mRpS24, mRpS30, mRpS31, mRpS6, mrt, Mrtf,
mrva, ms(3)K81, msb1l, Msh6, msi, msl-1, msl-2, msl-3, msn, mspo, msps, MsrA, Mst85C, mt:ATPase6, mt:ATPase8, mt:CoII, mt:CoIII, mt:ND1, mt:ND3, mt:ND5, mt:tRNA:Ala-TGC, mt:tRNA:Arg-TCG, mt:tRNA:Asp-GTC, mt:tRNA:Cys-GCA, mt:tRNA:Glu-TTC,
mt:tRNA:Gly-TCC, mt:tRNA:His-GTG, mt:tRNA:Leu-TAA, mt:tRNA:Leu-TAG, mt:tRNA:Lys-CTT, mt:tRNA:N, mt:tRNA:Ser-GCT, mt:tRNA:Ser-TGA, mt:tRNA:Tyr-GTA, MTA1-like, Mtap, mtd, MTF-1, mtgo, mthl1, mthl14, mthl2, mthl8, mtm, Mtp, Mtr4, mts, mtSSB, mu2, mub,
mud, mura, mus201, mus312, mus81, mute, Muted, Mvb12, Mvd, Mvk, Mvl, mwh, Myb, Mybbp1A, Myc, myo, Myo10A, Myo31DF, MYPT-75D, mys, Mys45A, N, Naa15-16, Naa20A, nab,
Nab2, Nacalpha, nAChRalpha7, nAChRbeta3, NaCP60E, Nadk1a, Nadk1b, nahoda, Nak, NANS, Nap1, NaPi-III, Nasp, NAT1, Naus, Naxe, NC2alpha, NC2beta, Ncc69, ncd, nclb, Ncoa6, Nct, ND-B14.5A, ND-B17,
ND-B8, ND-MWFE, ND-PDSW, Ndae1, Ndf, Ndfip, neb, Neb-cGP, Nedd4, nej, Nek2, Nelf-A, Nelf-E, Nemp, nemy, neo, Neos, Nep2, nerfin-1, nero, nes, nesd, net, NetA, NetB,
Neu2, neur, Nf-YB, Nf-YC, Nf1, NFAT, Nhe2, NHP2, NimC1, NimC4, Nin, Nipped-A, nito, NKAIN, nkd, Nle, Nlp, Nmd3, Nmda1, Nmdmc, Nmnat, nmo, Nnf1a, noc, Noc3,
noi, nolo, Non1, Non2, nonA, nonC, Nop10, Nop17l, nop5, Nop56, Nop60B, Nopp140, Nos, Nost, Not1, Not11, Not3, Notum, Npc1a, Nph, Nrg, nrm, Nrt, nrv2, Nrx-IV,
Ns2, NSD, Nsf2, nsl1, Nt5a, Ntf-2, NTPase, Nuak, nub, Nubp2, Nubpl, NUCB1, nudC, nudE, nuf, Nufip, nullo, numb, Nup107, Nup153, Nup154, Nup205, Nup214, Nup35, Nup358,
Nup37, Nup44A, Nup50, Nup58, Nup75, Nup93-1, Nup93-2, Nup98-96, Nurf-38, nvy, Nxf3, oaf, Oamb, Oatp26F, Oatp30B, Oatp74D, Obp99a, oc, Ocho, ocm, Ocrl, Oda, odd, Oga, ogre,
okr, olf413, omd, opa, opm, Optix, Or67b, Or71a, Orai, Orc4, Orc5, Orcokinin, Orct2, orion, ORMDL, osa, Osbp, osi, Osi17, osp, OstDelta, otk, otk2, out, ova,
ovo, ox, oxt, oys, p120ctn, p130CAS, p23, p24-1, P32, p47, P58IPK, P5cr-2, pAbp, Pabp2, pad, Paf-AHalpha, Paip1, Pak3, Pal1, pall, pan, PAN2, PAN3, par-1, pasi1,
Pat1, path, Patr-1, Patronin, pav, pbl, Pbp49, Pc, Pcf11, Pcif1, Pcl, PCNA, pcs, pcx, Pcyt1, PDCD-5, Pdcd4, Pde11, pdgy, Pdhb, Pdk1, pdm2, pdm3, Pdrg1, pds5,
Pdss2, PDZ-GEF, pea, peb, Pect, Pef, pelo, peng, Pep, Pepck1, pes, Pex1, Pex11c, Pex13, Pex19, Pex3, Pex6, Pez, Pfdn6, Pfrx, Pgam5, Pgant1, Pgant2, Pgant3, Pgant5,
Pgant7, Pgant9, PGAP2, Pgi, Pgk, ph-d, ph-p, PH4alphaEFB, Phae1, Phax, Phb2, PheRS-m, Phf7, PhKgamma, phtf, phu, phyl, PI31, Pi3K21B, Pi3K68D, Pi4KIIIalpha, pic, pico, Piezo, Pif1,
Pif1A, Pif1B, PIG-B, PIG-M, PIG-Q, PIG-V, pigs, Pih1D1, Pino, pio, Pis, pit, Pits, Pitslre, pix, pk, Pka-C1, Pka-C3, Pka-R2, pkaap, Pkc53E, Pkn, ple, PlexA, PlexB,
Pli, pll, Plod, Plp, plu, plx, PMCA, pn, PNPase, pns, pnt, pnut, PNUTS, Poc1, pod1, Pof, PolA1, PolA2, PolD3, POLDIP2, PolE4, PolI, polo, PolQ, Polr1A,
Polr1E, Polr1H, Polr2A, Polr2D, Polr2E, Polr2F, Polr2K, Polr3H, Pomp, pon, Pop1, Pop2, Pop4, porin, POSH, Pp1-87B, Pp1alpha-96A, Pp2A-29B, Pp2C1, Pp4-19C, Ppa, ppan, Ppat-Dpck, Ppcdc, ppk19,
ppk29, ppk5, ppl, PPP4R2r, pps, pr, prage, PRAS40, Prat, prd, pre-lola-G, pre-mod(mdg4)-AB, pre-mod(mdg4)-AD, pre-mod(mdg4)-AE, pre-mod(mdg4)-C, pre-mod(mdg4)-E, pre-mod(mdg4)-U, pre-mod(mdg4)-V, pre-mod(mdg4)-W, pre-mod(mdg4)-X, pre-mod(mdg4)-Y, prel, Prim2, primo-1, PRL-1,
prod, promL, pros, Prosalpha6, Prosalpha7, Prosap, Prosbeta1, Prosbeta2R2, Prosbeta5, Prosbeta6, Prosbeta7, Prp16, Prp19, Prp3, Prp31, Prp38, Prp39, Prp8, prtp, Prx2, Prx5, Prx6b, Prx6c, ps, Psa,
Psc, Psf1, Psf3, PsGEF, Psi, psq, pst, ptc, Pten, pths, Ptip, Ptp10D, Ptp4E, Ptp99A, PTPMT1, Ptr, Ptx1, puc, puf, pug, pum, puml, Pus1, Pus10, put,
Pvf3, Pvr, pwn, px, pxb, Pxd, pyd, pyd3, pygo, pyr, pyx, pzg, QIL1, qkr58E-3, qless, qsm, Qsox1, r, r2d2, Rab1, Rab14, Rab18, Rab2, Rab21, Rab23,
Rab26, Rab27, Rab3-GEF, Rab30, Rab4, Rab40, Rab5, Rab6, Rab8, Rabex-5, RabGGTa, Rac2, Rack1, Rad23, Rad60, RagA-B, RagC-D, Rala, RalGPS, Ran, RanBP3, RanBPM, RanGAP, Rap1, Rap2l,
RapGAP1, ras, Ras64B, Ras85D, RasGAP1, raskol, Rassf, RASSF8, rau, Ravus, Rb97D, Rbbp5, Rbf2, Rbfox1, Rbp1-like, Rbp6, Rcc1, Rcd-1, Rcd1, Rcd4, Rcd5, rdgA, rdgB, rdgBbeta, rdog,
rdx, Reck, RecQ5, red, ReepA, ReepB, ref(2)P, Ref1, REG, Remo, repo, rept, REPTOR, REPTOR-BP, Ret, retm, retn, RfC3, RfC38, RFeSP, rg, Rgk1, Rgl, rgr, Rhau,
rhea, Rheb, rho, Rho1, RhoGAP15B, RhoGAP19D, RhoGAP71E, RhoGAP92B, RhoGAP93B, RhoGAPp190, RhoGDI, RhoGEF3, RhoGEF4, RhoL, RhoU, Rhp, rib, Ric, rictor, Rif1, Rilpl, Rim2, rin, Rint1, RIOK2,
Rip11, Ripalpha, rk, Rlb1, RluA-1, Rm62, RN-tre, RNASEK, RNaseMRP:RNA, Rnb, rngo, RnpS1, RnrS, ro, robo1, robo2, Roc1a, Roc2, rod, Roe1, rogdi, Rok, Rop, roq, RPA1,
Rph, RpL10, RpL10Ab, RpL11, RpL12, RpL13, RpL13A, RpL14, RpL15, RpL17, RpL18, RpL18A, RpL19, RpL21, RpL22, RpL23, RpL23A, RpL24, RpL24-like, RpL26, RpL27, RpL27A, RpL28, RpL29, RpL3,
RpL30, RpL31, RpL32, RpL34b, RpL35, RpL35A, RpL36, RpL36A, RpL37-1, RpL37A, RpL38, RpL39, RpL4, RpL40, RpL41, RpL5, RpL6, RpL7, RpL7-like, RpL7A, RpL8, RpL9, RpLP0, RpLP0-like, RpLP1,
RpLP2, Rpn1, Rpn11, Rpn13, Rpn2, Rpn6, Rpn8, Rpn9, Rpp20, rpr, RpS10b, RpS11, RpS14a, RpS14b, RpS15, RpS15Aa, RpS15Ab, RpS16, RpS17, RpS18, RpS19a, RpS2, RpS20, RpS21, RpS23,
RpS25, RpS26, RpS27, RpS27A, RpS28a, RpS28b, RpS29, RpS3, RpS30, RpS3A, RpS4, RpS5a, RpS6, RpS7, RpS8, RpS9, Rpt3, Rpt4, Rpt5, Rpt6, Rrp42, Rrp45, Rrp47, Rrp5, Rs1,
Rsf1, rst, rswl, rt, Rtel1, Rtf1, RtGEF, Rtnl1, Rtnl2, Rubicon, rump, run, rush, rut, rux, Rx, ry, RyR, S, S6k, S6KL, Sac1, sad, Saf-B, SAK,
sala, salm, Sam-S, SamDC, Sans, Sap-r, Sap130, Sap30, Sar1, Sara, Sardh, Sarm, sas, sax, sba, sbb, Sbds, sbm, sc, Sc2, SC35, sca, SCaMC, Scamp, SCAR,
scaRNA:MeU5-C46, scaRNA:MeU5-G38, SCCRO3, Sce, sced, scf, Scgalpha, schlank, Scm, scny, Scp2, scpr-C, ScpX, scra, scramb2, scrib, scrt, Scsalpha1, Scsalpha2, scw, scyl, Sdc, SdhA, SdhBL, SdhC,
sdk, sdt, sea, Sec16, Sec23, Sec5, Sec61alpha, Sec61beta, Sec61gamma, Sec63, Sec8, Secp43, SecS, sei, SelG, SelR, Sem1, Sema1a, Sema1b, Sema2a, Sema2b, Sema5c, senju, sens, Septin1,
Septin4, seq, Ser, Serinc, Set, Set2, Set8, SF1, SF2, Sf3b1, Sf3b2, Sf3b3, Sf3b5, Sf3b6, sfl, Sfmbt, Sfp26Ad, Sfxn2, Sgf29, sgg, sgl, sgll, Sgt, Sgt1, Sh3beta,
SH3PX1, shams, shep, shf, shg, Shmt, shn, shot, shrb, Shrm, sicily, sick, side, side-V, sigmar, Sik3, sim, sima, simj, Sin1, Sin3A, sina, sip2, Sirt1, Sirt2,
Sirt4, Sirup, sisA, Six4, siz, SK, Sk2, skd, SKIP, skl, Skp2, SkpA, sktl, sky, sl, slam, Slbp, Slc25A46a, Slc45-1, sle, Slh, sli, Slik, slim, sll,
slmb, slmo, slou, slow, slp1, slp2, sls, sm, smal, smash, SmB, SMC1, SmD3, smg, Smg5, Smg6, smid, smo, smp-30, Smr, Sms, SMSr, Smu1, Smurf, Smyd5,
sn, sna, snama, SNCF, sncRNA:204, sncRNA:430t, sncRNA:641, sncRNA:649, sncRNA:CR43603, SNF4Agamma, sno, Snoo, snoRNA:185, snoRNA:229, snoRNA:291, snoRNA:2R:9445205, snoRNA:2R:9445410, snoRNA:CG43051-a, snoRNA:Dek-a, snoRNA:M, snoRNA:Me18S-A1576, snoRNA:Me18S-A1806, snoRNA:Me18S-A425, snoRNA:Me18S-A469, snoRNA:Me18S-C1096,
snoRNA:Me18S-C1366, snoRNA:Me18S-C1831, snoRNA:Me18S-C1968, snoRNA:Me18S-C419, snoRNA:Me18S-G1620, snoRNA:Me18S-U1356a, snoRNA:Me18S-U1356b, snoRNA:Me28S-A1322, snoRNA:Me28S-A1666a, snoRNA:Me28S-A2113, snoRNA:Me28S-A3407a, snoRNA:Me28S-A774a, snoRNA:Me28S-A774b, snoRNA:Me28S-A982a, snoRNA:Me28S-C2645a, snoRNA:Me28S-C2645b, snoRNA:Me28S-C2645c, snoRNA:Me28S-C3227a, snoRNA:Me28S-C3227b, snoRNA:Me28S-G2173, snoRNA:Me28S-G3081a, snoRNA:Me28S-G3253, snoRNA:Me28S-G3255a, snoRNA:Me28S-G980, snoRNA:Me28S-U1848,
snoRNA:Me28S-U2134a, snoRNA:Me28S-U2134b, snoRNA:Me28S-U3344a, snoRNA:Or-aca2, snoRNA:Or-aca3, snoRNA:Or-aca5, snoRNA:Or-CD11a, snoRNA:Or-CD11b, snoRNA:Or-CD11c, snoRNA:Or-CD8, snoRNA:Psi18S-1086, snoRNA:Psi18S-1275, snoRNA:Psi18S-1295, snoRNA:Psi18S-301, snoRNA:Psi18S-920, snoRNA:Psi18S-996, snoRNA:Psi28S-1153, snoRNA:Psi28S-1175a, snoRNA:Psi28S-1175b, snoRNA:Psi28S-1232, snoRNA:Psi28S-2444, snoRNA:Psi28S-2562, snoRNA:Psi28S-2626, snoRNA:Psi28S-2648, snoRNA:Psi28S-291,
snoRNA:Psi28S-2949, snoRNA:Psi28S-3308, snoRNA:Psi28S-3327a, snoRNA:Psi28S-3327b, snoRNA:SC35-a, snoRNA:SC35-b, snoRNA:U14:30Ea, snoRNA:U14:30Eb, snoRNA:U3:9B, snoRNA:U49:66Da, snoRNA:U49:66Db, Snp, snRNA:7SKa, snRNA:LU, snRNA:U12, snRNA:U1:21D, snRNA:U1:82Eb, snRNA:U1:95Ca, snRNA:U1:95Cb, snRNA:U1:95Cc, snRNA:U2:14B, snRNA:U2:34ABa, snRNA:U2:34ABb, snRNA:U2:34ABc, snRNA:U2:38ABa,
snRNA:U2:38ABb, snRNA:U4:38AB, snRNA:U4:39B, snRNA:U4atac, snRNA:U5:14B, snRNA:U5:23D, snRNA:U5:34A, snRNA:U5:35D, snRNA:U5:38ABa, snRNA:U5:38ABb, snRNA:U5:63BC, snRNA:U6:96Aa, snRNA:U6:96Ab, snRNA:U6:96Ac, snRNA:U6atac, snRNA:U7, snRNP-U1-70K, snRNP-U1-C, SNRPG, sns, Snx21, Snx27, Snx3, so, sob,
Sobp, Socs16D, Socs36E, sofe, sog, sol, solo, Son, sordd1, Sos, sowah, Sox102F, Sox14, SoxN, SP1173, sp3, spas, Spase22-23, Spc25, spdi, spdo, SpdS, Spec2, spen, spg,
spi, spict, spin, Spindly, spir, Spn55B, spo, SPoCk, spoon, Spp, SppL, Spps, Spred, spri, sprt, Sps1, Spt, Spt-I, Spt20, spt4, Spt6, sqd, sqh, squ, sqz,
sr, Sr-CII, sra, Src42A, Src64B, SREBP, srl, Srp14, Srp54, Srp68, Srp9, Srrm1, Srrm234, srw, Sry-alpha, Sry-beta, Sry-delta, ss, Ssb-c31a, Ssdp, Sse, ssh, Ssl1, ssp, ssp2,
ssp3, SsRbeta, Ssrp, sstn, sta, stan, stas, Stat92E, stau, stc, step, stg, sti, Sting, Stip1, stl, Stoml2, Stt3A, Stt3B, stumps, stv, stwl, stx, sty, Su(dx),
Su(H), su(sable), Su(Ste):CR42421, Su(Ste):CR42430, Su(Tpl), Su(var)2-10, Su(var)2-HP2, Su(var)205, Su(var)3-3, Su(var)3-7, su(w[a]), Su(z)12, Su(z)2, sub, Sulf1, Sumo, sun, Sur-8, Surf4, Surf6, Suv3, sv, Svil, svp, SWIP,
Swip-1, sws, Sxl, Syb, syd, Sym, Synd, Syt14, Syx16, Syx17, Syx18, Syx1A, Syx7, T48, Tab2, tacc, Taf1, Taf10, Taf10b, Taf11, Taf12, Taf13, TAF1B, TAF1C-like, Taf2,
Taf3, Taf4, Taf5, Taf6, Taf8, Taf9, tai, Tailor, tal-1A, tal-2A, tal-3A, tal-AA, Taldo, Tango11, Tango14, Tango5, Tango6, tank, Tapdelta, tara, Tasp1, tbc, Tbc1d22, TBC1D5, Tbcd,
Tbh, Tbp, TBPH, Tcs4, Tctp, Tdc1, Tdrd3, tea, tefu, tei, temp, Ten-a, Ten-m, Tep2, term, Tet, tex, tey, Tfb1, Tfb4, TfIIA-L, TfIIA-S, TfIIB, TfIIEalpha, TfIIS,
Tgi, tgo, Tgs1, THG, Thor, thr, ths, Tim10, Tim17b, Tim8, Tim9a, timeout, Timp, tin, tinc, Tip60, Tis11, TkR86C, tkv, Tl, tld, Tlk, tll, Tm1, TM9SF3,
TM9SF4, TMEM216, Tmep, Tmhs, tmod, Tmtc2, Tmtc3, tna, Tnks, Tnpo, Tob, toc, tok, Toll-6, Toll-7, Tollo, Tom, Tom40, Tom7, Top1, Top2, Top3beta, Torsin, tou, toy,
TP53INP, TppII, Tpr2, Tpst, tra2, Traf4, tral, Trap1, trbd, trbl, Tre1, Trf, Trf2, Trf4-1, trh, Trim9, Trl, Trm1, Trm7-32, Trmt112, Trmt6, trn, tRNA:His-GTG-1-2, tRNA:His-GTG-1-3, tRNA:SeC-TCA-1-1,
tRNA:Trp-CCA-2-2, tRNA:Trp-CCA-2-4, tRNA:Tyr-GTA-1-7, tRNA:Tyr-GTA-1-8, tRNA:Val-TAC-1-1, Trpm, TrpRS, trr, Trs20, Trs31, trsn, trx, Trx2, tsg, tsh, tsl, Tsp, Tsp26A, Tsp42Ed, Tsp42Ee, Tsp86D, Tsp96F, tsr, tsu, Ttc19,
Ttc7, Ttd14, ttk, TTLL12, TTLL4A, TTLL5, ttm50, tty, tub, Tudor-SN, tum, tup, Tusp, tutl, tweek, twi, twr, twz, Txl, tyf, tyn, tzn, U2A, U2af38, U2af50,
U4-U6-60K, Uba1, Uba3, Ubc10, Ubc2, UbcE2M, Ube3a, Ube4B, Ubi-p5E, Ubi-p63E, ubl, Ubqn, Ubr1, Ubr3, Ubx, Uch-L5, udd, Uev1A, Ufd1, Ufl1, Ufm1, Ugt316A1, Ugt36D1, Ugt37C2, Uhg1,
Uhg2, Uhg3, Uhg4, Uhg5, Uhg8, uif, Ulp1, Unc-115a, unc-119, unc-4, unc-5, Unc-76, und, unk, unpg, Unr, upd1, upd2, Upf2, UQCR-14, UQCR-6.4, UQCR-C1, UQCR-C2, UQCR-Q, ush,
usp, Usp1, Usp10, Usp15-31, Usp16-45, Usp2, Usp32, Usp47, Usp7, Utx, Uxt, uzip, Vajk1, Vamp7, vap, vari, vas, Vav, velo, Veneno, VepD, verm, vex, vg, Vha100-2,
Vha13, Vha16-1, Vha16-5, Vha26, Vha55, VhaAC39-1, VhaAC45, VhaM9.7-b, VhaPPA1-1, VhaSFD, vib, vig, vig2, vih, vimar, vir, vir-1, vlc, Vlet, vls, Vml, vn, Vps16A, Vps20, Vps24,
Vps26, Vps29, Vps33B, Vps35, Vps39, Vps4, Vps45, Vps60, Vps8, vri, Vrp1, vsg, Vsx1, Vsx2, vtd, vvl, wake, wap, wapl, WASp, waw, wb, wcd, wcy, wda,
wdb, wde, wdn, Wdr33, Wdr37, Wdr62, wds, wech, wg, wgn, whd, wls, wnd, Wnt2, Wnt4, Wnt5, wntD, woc, wol, wor, wrd, wuho, wun, wun2, Xbp1,
xit, XNP, Xpd, XRCC1, Xrcc2, Xrp1, y, yellow-e, yellow-e3, Yeti, yki, YME1L, Ype, yps, yrt, Ythdc1, ytr, z, Z600, ZAP3, Zasp52, Zdhhc8, zen, zen2, zf30C,
zfh1, zfh2, Zif, Zip48C, Zip99C, zld, Zn72D, ZnT63C, ZnT77C, zpg, Zwilch, Zyx
